GO term: trimethylamine receptor activity
Species: Canis lupus familiaris
Database: Gene Ontology annotations
Description: Combining with the biogenic amine trimethylamine to initiate a change in cell activity.
Identifier: GO:1990081
Parent terms: is a trace-amine receptor activity
Aspect: molecular function
Evidence codes: IEA electronic annotation

Genes annotated directly (1):
- TAAR5 (trace amine associated receptor 5): enables, IEA
